Organism: Homo sapiens
Source: Harmonizome
Statements describing functions of genes distilled from biomedical publications

GRK2, GPR17, GRK5 (gpr17; G protein-coupled receptor 17.  (NCBI Entrez Gene Database, 2840))
FCGR3A, IFNG, TLR9 (fcgammariiia176fv)
MFRP, PRSS56 (prss56; protease, serine, 56. This gene encodes a protein that contains a peptidase S1 domain and possesses trypsin-like serine protease activity. The encoded protein may play a role in eye development, and mutations in this gene are a cause of autosomal recessive posterior microphthalmos. [provided by RefSeq, Dec 2011] (NCBI Entrez Gene Database, 646960))
DMRT1, DMRT3, DOCK8 (dmrt3)
MITF, MLANA, PMEL (mlana; melan-A.  (NCBI Entrez Gene Database, 2315))
OPRL1, PNOC (pnoc; prepronociceptin.  (NCBI Entrez Gene Database, 5368))
HRAS, NGF, TP53 (parathion; An organothiophosphate insecticide that has formula C10H14NO5PS. (Chemical Entities of Biological Interest Ontology, CHEBI_27928))
EGR2, EGR4 (egr4; early growth response 4.  (NCBI Entrez Gene Database, 1961))
AVPR1A, MYO5C, MYO7A (duty)
AURKA, GLIPR1, HSPA8, MYC, TPX2 (glipr1)
ADCY2, CHRNA3, CHRNA5, IREB2, SERPINA1 (ireb2; iron-responsive element binding protein 2.  (NCBI Entrez Gene Database, 3658))
RIGI, THAP12 (prkrir; protein-kinase, interferon-inducible double stranded RNA dependent inhibitor, repressor of (P58 repressor).  (NCBI Entrez Gene Database, 5612))
F7, F8 (viiacatalyzed)
CKB, CLEC5A, IFT57, MYBPC1, NFE2L2, PRPS1 (da1)
SCG5, CCN5 (peptideindependent)
ANKRD54, BTK, TXK (txk; TXK tyrosine kinase.  (NCBI Entrez Gene Database, 7294))
LEP, LEPR (emaciation)
CD36, F3 (tflow)
NSMF, PCF11 (pcf11; PCF11 cleavage and polyadenylation factor subunit.  (NCBI Entrez Gene Database, 51585))
BNIP1, CARD9, IL23R, RNF186 (rnf186; ring finger protein 186.  (NCBI Entrez Gene Database, 54546))
F2RL1, F3 (tffviiapar2erk)
NME5, SP1 (nme5; NME/NM23 family member 5.  (NCBI Entrez Gene Database, 8382))
TXLNB, TXLNG (betataxilin)
E2F3, PUM1, PUM2 (pumilio)
ARF1, ARF6, FLT1 (svegfr1sflt1)
ACTN4, KNG1 (d5h)
CAMK2D, PCP4, PPP1CC, PRKACA (camkiidelta)
ATMIN, DYNLL1 (atmin; ATM interactor.  (NCBI Entrez Gene Database, 23300))
BRCA1, BRCA2 (c80)
CD55, CR1 (xenoreactive)

Collection: GeneRIF Biological Term Annotations
